GOBP_ORGANELLE_ASSEMBLY
Homo sapiens, MSigDB 2026.2.Hs, GO biological process

organelle assembly

Exact source: GO:0070925

Members (1019):
PTEN CDS2 B9D1 CFAP263 AURKC DNAAF2 BBOF1 GRID2 SEPTIN2 ERAL1 PRICKLE2 VPS11 RPF2 DHX37 ATP2A2 RAB8A PDGFRA ABCB6 MYBPH CFAP58 RAB32 CCDC88A VCX MAPRE3 FLII
IFT46 UBXN10 CEP19 SMURF1 RABEP2 LRBA ACTL7A TNNT1 MOSPD2 SCFD1 PROX1 TUBGCP5 CHMP4A RABL2A NASP TCTN1 HAUS3 PCNT ABCC4 MNS1 CIRBP MYH11 DNAI3 CDK2 MRM3
ZDHHC12 CCDC66 ABLIM3 ARHGEF9 IZUMO3 DDX3X TESK1 TOGARAM1 CEP128 IFT38 SEPTIN7 GSK3B BICD1 RPS19 USP33 CEP126 PIP4K2B KRT19 CYLC1 CEP89 NEK1 SPACA1 WDR90 UBQLN1 MAP4
LIMD1 SYNPO TMEM39A GRB7 HYDIN H3Y2 RSPH6A NLGN2 MSN FBXW5 SBDS AP1S2 DNAH5 AURKB SMCR8 CSDE1 TTC12 ULK3 ARL13A FMR1 RHOA CENPT CNOT6 FBXW8 SMC1A
VIL1 ODF2 GTF2B MAK DYNC2I1 ARL13B KIF27 FAM161A PLN SNX7 RRP7BP ARL6 TCAP CHMP7 ATM RCC1 ATG4C UNC119B BBS10 TPR WDR45 TTBK2 ABCA3 MAP9 BECN1
RAB11B ENTR1 C10orf90 CFAP44 TIA1 RNF5 LPAR1 CDC14B KIF3C ATG101 RABL3 VPS37C RUFY4 ATG2A TMEM138 DNAAF10 FHDC1 DZIP1 USP10 NF2 GORASP2 ADAMTS20 FITM2 SPEF2 GTPBP8
MYH6 VPS28 SNX18 TBC1D21 ATG7 MARCHF7 UBAP1 IFT27 ATG3 HPS5 OBSCN NSUN7 ZPBP2 SNAP29 ANLN STAG1 LSM4 MCAT JHY HAUS1 ODAD2 MYOZ3 RIPOR2 CHMP6 BSCL2
YAP1 CPLANE2 ABL1 MIURF CDK5RAP2 MYBPC3 CLN3 EHD4 POC1B MRTO4 SPAG17 CCDC78 DNAI2 MARK4 CASKIN1 WDPCP FITM1 RAB33A AP1M1 MEIG1 RETREG2 RILP KIAA0586 EIF5 DNHD1
MYOM3 CAPRIN1 IFT43 HPS4 MRM2 LRSAM1 SOX30 CHMP3 NDUFAB1 OFD1 AP3S2 TUBGCP4 LUZP1 RAB11A NEBL VPS13B PACS2 CEP162 SYNE2 CENPA HDAC3 CUL3 PLA2G4C CEP41 NDUFAF2
MYOZ1 SH3GLB1 PWP2 PPP1R35 MISP CEP72 SAXO6 EFL1 ODF2L OCRL KASH5 CEP250 MYBPC1 MYCBPAP TNNT2 NOP53 CNOT6L RSPH9 ENKD1 TUBGCP2 DDB1 G3BP2 CCDC40 RRS1 KCNJ10
KIF2C IFT52 PRRC2C CENPK AGO2 GTPBP10 SHANK3 RNF213 TMEM237 TOM1 NUDCD3 DNAAF3 KIF24 CSRP1 AP3M1 CD34 CILK1 CPLANE1 DNAAF8 ATXN10 NPHP3 TP53INP2 CFAP53 LRFN4 TPGS1
NOA1 ATP6V0D1 CFAP54 PDCD6IP ATG9A MYOM2 HAUS6 EML3 ATG16L1 WDR19 FNBP1L CHMP5 CENPC MYPN EIF1AX CCDC61 RAB1C PGM5 OIP5 DRC4 DNAAF6 ZPBP BRCA1 DAB2IP CENPP
ERICH3 NRAP AP3D1 KNTC1 FEZ2 DCDC2 RBX1 HSPA1A IFT140 NSUN4 RAB5A RP2 DAW1 TTLL1 BMP10 NUP62 NPM1 SPAG1 CHMP1B AR CNOT1 CCDC13 MAP1LC3B2 TPM1 NME7
CC2D2B RSPH4A DUSP23 TMOD2 DRG1 CCDC15 DNAAF19 EDN1 MAPRE2 VPS36 TMEM107 USP9X PCM1 INTU PRKAA2 RPSA ATG10 CFAP73 CCDC69 MAP10 NGRN SUGT1 PTPDC1 PINK1 EIF2A
MIS12 IFT25 TCTN3 ADAMTS9 AKT1 TRIM32 POC1A PFN4 BBS4 RAB3GAP1 CLASP2 CETN2 KIF15 PARVA SMIM22 MYLK3 IFT88 PIKFYVE C9orf72 CFAP74 RAB3IP MAPK15 SIX4 CELSR2 TMEM80
CAV3 ABRAXAS2 RPL5 MYBPC2 DNAL1 WDR44 YTHDF2 OBSL1 STK36 RETREG1 RANGRF RETREG3 IFT20 BECN2 HPS3 SYNE1 PDGFRB DAZAP2 TMEM17 RPGRIP1L RPS28 IST1 WRAP73 IFT80 SPICE1
INO80 IFT54 KIF4B PLA2G5 DDX6 KRT8 C1QBP CEP70 TMOD3 PRICKLE1 LIMA1 MTG1 RP1 NBDY ACRBP LDAF1 IRGM HPS1 WDR62 CDCA8 ABT1 SDC1 IFT172 CLASP1 SPEF1
KCTD10 TTLL5 PLK1 AP3S1 EIF4ENIF1 BBIP1 RSPH1 IFT70B STIL AAAS CEP83 TNKS TMOD1 KIFC1 DEUP1 FXR1 MKS1 TUBGCP3 RPL10L SPACA9 TXNDC15 H3Y1 DCX VDAC3 DYNLL1
ODAD1 SCLT1 TZMP1 LSM14B NSUN2 YTHDF3 CNTROB RAB19 WASHC5 PIP4K2A AP4M1 VPS33B CENPO CEP295 RAB7A CDK10 DCTN1 CFAP43 PTPRS STING1 ARHGAP35 ATG4B MIS18A ANG DNALI1
AGFG2 VPS37A KPNB1 TRAF6 PIERCE1 CCNO AKAP13 RAB1A MKKS AP3B1 RAB39A CFAP69 VPS25 HAUS5 PTPN23 DYNC2LI1 ARF4 NRXN1 H3-5 TTLL8 DLGAP5 DNMBP SYNPO2L EHD2 NME8
HAUS2 NRXN3 RPGRIP1 RABL2B CEP63 BBS7 IFT81 NAT9 TEKT2 AGFG1 TEKT1 LRRC46 ABLIM1 ATAT1 ABRAXAS1 ARMC9 ANKRD1 SYT7 ATP6V1D RBFA CCP110 FLNA CEP131 MCIDAS RP1L1
TNP1 TEKT3 AMBRA1 BBS5 CENPW CCDC181 ACTA1 SKA3 TTN ODAD4 CC2D2A CSMD2 FAM149B1 LRFN1 UHRF1 HAP1 RAB29 C1QL3 KAT2A RPSA2 NRXN2 STX18 CASQ1 GOLGA2 SPAG5
MYH3 MDN1 SNX10 DNAAF1 ATXN2 C1QL2 MZT1 ATG4D VPS37D TBC1D12 TTC21B CENPX DYNLT2B TRAPPC14 HOATZ EIF2S1 IGF2BP1 RAB17 LMOD3 E2F4 ATXN2L KIF3B CEP85 CENPE TRAPPC12
GARIN1A VPS37B CEP76 EZR G3BP1 PRKD1 CLXN CCDC136 CDC14A MICALL1 STBD1 RAB38 NEB H3-3B ITGB3BP SYT1 CENPH ACTR2 GABARAPL3 ELMOD1 MAPRE1 KIF2A CEP44 KANSL3 GSN
ATG5 LRRC4B STX7 GDI2 ALKBH5 CCDC57 LIMK2 ZNF207 MVB12B SEPTIN9 METTL15 SDCCAG8 PATL2 C2CD3 PDCL2 IFT57 CFAP65 IL1RAP PTK2B MFN2 SQSTM1 CHMP4B WNK1 CFAP20 PLEC
CDC14C SNX30 IQCB1 BIRC5 IFT74 IRGQ DRC2 CHMP4C PAFAH1B1 RAB7B GK2 ULK2 HGS YTHDF1 ATG13 WDR45B BNIP3 PRKDC CHMP2B OGFOD1 BBS2 HTT MTERF3 SASS6 NDC80
KIF11 RAB11FIP3 TNRC6A RAB14 HPS6 CENPN FOXJ1 KIF3A BRIX1 TEKT4 GABARAP WBP2NL EMC6 RAB34 SMAD4 VMP1 TAPT1 BAG3 KIF23 CFAP157 DRC7 DNAAF5 BBS9 ATG14 PIK3C3
RFX3 LRRTM2 CIBAR1 LATS1 CEP97 INCENP TMEM216 CFAP61 FASTKD2 ZMYND12 AP1B1 STARD9 LRRK2 STX12 DNAH7 CFLAR HAUS7 GORAB TTC8 FHOD3 ABI3 H3-7 AHI1 CFAP91 KIAA0753
RAB3GAP2 TTLL3 CNOT2 MTG2 CFAP47 DZIP1L RPS3 KCTD17 TMEM41B TCIRG1 STYXL1 CFAP184 KLC3 ARL8B CEP164 MCRS1 NUPR1 DYNC1H1 AVIL RC3H1 SRPX RAB33B TSG101 CFAP206 DNAH17
DRC1 WNK3 MYL2 TTC39C SSX2IP GTPBP6 SPTBN2 WDR11 EDC3 SPATA6 SMC3 MTM1 EHD3 RAB20 FUZ TCHP TMEM67 XRCC5 RELN TUBB8 TMPRSS12 DNAH12 TBC1D30 ACTR3 IFT122
KNL1 IFT22 DNAJB13 RB1CC1 SEPTIN12 CROCC AP1G1 EIF6 CAPN3 RPS14 TEKT5 POGZ CFAP100 NEK2 AP1S1 RDX ALMS1 UBAP2L CPAP EXOC4 STAG2 KLHL41 RAB1B NPTX1 LMOD2
TPX2 TUFM DNAI4 CIBAR2 LZTS2 KIF4A AP1S3 CETN1 PIBF1 MACIR NOP2 MPV17L2 DNAI1 CASQ2 RALB DDX28 RRP7A VPS4B HDAC6 BCCIP DNAAF4 WIPI2 CHMP1A SEC22B PISD
PHF23 MYOM1 CHMP4BP1 ATG4A MTOR MOAP1 STAM CDC20B LMOD1 WDR35 HYLS1 ADIG RNF4 HNRNPU EHD1 RACGAP1 PIERCE2 BOP1 CCDC63 CCDC28B ADPRHL1 ALPK1 CDKL1 NCOR1 DISC1
HECA EIF5B FBF1 SAXO1 ATG2B MVB12A TUBGCP6 MTMR3 CEP152 SNX4 WDR1 MPHOSPH9 NEK7 JMJD6 PATL1 VANGL2 SNF8 ACTL9 ACTN2 ATG9B RAB10 EVI5L CFAP97D1 RCC1L CSRP2
FLNC MRPS2 SLC9A8 UBQLN2 KCNQ1 ATG12 ZMYND10 TMEM231 PLA2G3 HAUS4 ASAP1 ACTC1 CHEK2 CDS1 NPHP1 TRIM37 PPP2R1B PRKAA1 DYNC2I2 NEURL2 METTL17 CFAP161 CSRP3 MIR1-1 DYNC2H1
TMOD4 MAP1LC3C CCSAP CRIPT SPPL2C KIF2B PIP4K2C GBF1 CORO1A SDC4 VTA1 SPINK2 KATNIP CDKL5 CBLN1 CENPI DHX30 BBS1 RPS23 CEP135 KCNF1 PAN2 GABARAPL2 RPL11 KAT2B
RAB43 NUMA1 MIS18BP1 ARMC12 FUS MTERF4 SQLE WEE2 ULK1 TCTN2 TBC1D32 MAP1LC3B H3-3A DMD LRRC23 KANSL1 SKP1 ADAMTS16 CENPF TBC1D7 VIPAS39 VPS4A RILPL2 SAC3D1 PLK4
POC5 RAB40C NEK6 PRC1 RPGR ZAR1 DNAH2 MYOZ2 PLK2 CCDC39 CHMP2A SENP6 SKA2 RILPL1 RBM14 ODAD3 MALSU1 WIPI1 AUP1 PAN3 GABARAPL1 HSPA1B LSM14A RFX2 CEP192
ARHGEF10 TNNT3 HAUS8 GPSM2 CRKL MYL9 ZFYVE1 NTNG2 IQSEC2 NOTCH1 CRK DNAH8 DNAH3 ZNF574 LIAT1 RTTN TFB1M CUL1 CYLD B9D2 MAP1LC3A ARFIP2 STX17 SKA1 ARL3
CCDC146 CEP120 NIP7 TBC1D31 SDCBP MAPT FAU GARIN1B TP53INP1 CFAP298 TBC1D14 ELAPOR1 LRRC45 ARMC2 TMEM175 DCAF13 DNAAF11 CFAP70 DHX29 CEP295NL IQUB CEP20 DRC9 GALNT11 PPP2R1A
HJURP STAM2 CEP290 PSPC1 GAP43 FSIP2 CHN2 CSNK1D FEZ1 YIF1B RAB23 IFT56 CCDC38 SPAG16 ELMOD3 LRGUK DNAH1 CFAP46 CFAP221
